Organism: Mus musculus
Source: MSigDB 2026.2.Mm, GO biological process

Members (54):
Pck1 Rpl32 Ass1 Errfi1 Bmp4 Agtr1b Smyd3 Pappa Cpe Pck2 Gba1 Pcna Casp9 Ddit4 Hnrnpu Ifnb1 Ccl2 Ghsr Tbx21 Crh Pik3ca Cldn1 Star Eif4ebp1 Epo
Foxo3 Fbxo32 Agtr1a Cflar Serpinf1 Edn1 Jak2 Eif4e Tat Gdnf Ucp2 Tbx2 Nr3c1 Aqp1 Tgfb1 Agtr2 Mstn Cps1 Mir155 Por Mir21a Ep300 Trim63 Usp8 Atp5f1a
Rps6kb1 Tdo2 Foxo1 Mettl21c

Gene list: GOBP_RESPONSE_TO_DEXAMETHASONE
response to dexamethasone
Exact source: GO:0071548
